Organism: Homo sapiens
Source: miEAA, NPInter mature

microRNAs (62):
hsa-miR-3123, hsa-miR-576-3p, hsa-miR-199b-3p, hsa-miR-181b-5p, hsa-miR-199a-3p, hsa-miR-4262, hsa-miR-3143, hsa-miR-219a-2-3p, hsa-miR-181a-3p, hsa-miR-892a, hsa-miR-5590-3p, hsa-miR-9-3p, hsa-miR-376a-5p, hsa-miR-936, hsa-miR-330-3p, hsa-miR-133a-3p, hsa-miR-370-3p, hsa-miR-424-3p, hsa-miR-578, hsa-miR-4458, hsa-miR-152-3p, hsa-miR-98-5p, hsa-miR-15a-3p, hsa-miR-15b-3p, hsa-miR-2116-3p,
hsa-miR-497-3p, hsa-miR-16-1-3p, hsa-miR-22-3p, hsa-miR-138-2-3p, hsa-miR-93-3p, hsa-miR-148b-3p, hsa-miR-133b, hsa-miR-106a-3p, hsa-miR-3115, hsa-miR-545-3p, hsa-miR-20a-3p, hsa-miR-223-3p, hsa-miR-586, hsa-miR-181d-5p, hsa-miR-1262, hsa-miR-5195-3p, hsa-miR-148a-3p, hsa-miR-526b-3p, hsa-miR-3161, hsa-miR-101-3p, hsa-miR-145-3p, hsa-miR-105-3p, hsa-miR-18a-3p, hsa-miR-4500, hsa-miR-340-3p,
hsa-miR-524-3p, hsa-miR-20b-3p, hsa-miR-181c-3p, hsa-miR-520d-3p, hsa-miR-106b-3p, hsa-miR-17-3p, hsa-miR-519d-3p, hsa-miR-3145-3p, hsa-miR-4305, hsa-miR-140-3p, hsa-miR-641, hsa-miR-142-3p

microRNA set: ADAMTS5
